Organism: Arabidopsis thaliana
Source: Gene Ontology annotations
Aspect: biological process
Evidence codes: IBA biological aspect of ancestor

Genes annotated directly: involved in, IBA (6):
- SNF7.1 (SNF7 family protein)
- SNF7.2 (SNF7 family protein)
- VPS20.1 (SNF7 family protein)
- VPS20.2 (vacuolar protein sorting-associated protein 20.2)
- VPS60.1 (SNF7 family protein)
- VPS60.2 (SNF7 family protein)

GO term: nuclear membrane reassembly
The reformation of the nuclear membranes following their breakdown in the context of a normal process.
Identifier: GO:0031468
Parent terms: is a membrane assembly; is a nuclear membrane organization
